GO term: carboxypeptidase activity
Species: Macaca mulatta
Database: Gene Ontology annotations
Description: Catalysis of the hydrolysis of a single C-terminal amino acid residue from a polypeptide chain.
Identifier: GO:0004180
Parent terms: is a exopeptidase activity
Child terms with annotated genes: metallocarboxypeptidase activity (34); serine-type carboxypeptidase activity (4); cysteine-type carboxypeptidase activity (3)
Aspect: molecular function
Evidence codes: IBA biological aspect of ancestor; IEA electronic annotation

Genes annotated directly (3):
- FOLH1 (folate hydrolase 1): enables, IBA
- NAALAD2 (N-acetylated alpha-linked acidic dipeptidase 2): enables, IBA
- NAALADL1 (N-acetylated alpha-linked acidic dipeptidase like 1): enables, IBA

Genes annotated directly: enables, IEA (15):
- ACE2 (angiotensin converting enzyme 2)
- CPA2 (carboxypeptidase A2)
- CPA6 (carboxypeptidase A6)
- CPB1 (carboxypeptidase B1)
- CPB2 (carboxypeptidase B2)
- CPD (carboxypeptidase D)
- CPE (carboxypeptidase E)
- CPM (carboxypeptidase M)
- CPN1 (carboxypeptidase N subunit 1)
- CPXM1 (carboxypeptidase X, M14 family member 1)
- CPZ (carboxypeptidase Z)
- CTSA (cathepsin A)
- CTSZ (cathepsin Z)
- PRCP (prolylcarboxypeptidase)
- ZC3H13 (zinc finger CCCH-type containing 13)

Further genes annotated to more specific terms (23):
CPXM2, AGBL5, PREP, CPA3, SCPEP1, MATCAP1, MINDY1, CPA1, AGTPBP1, AGBL1, AGBL2, VASH2, CPVL, BEND5, MME, VASH1, MINDY2, AEBP1, AGBL3, ACE, CPO, CPA4, CPA5
